# nicotinate-nucleotide adenylyltransferase activity

Organism: Macaca mulatta
Source: Gene Ontology annotations
Aspect: molecular function
Evidence codes: IBA biological aspect of ancestor; IEA electronic annotation

Catalysis of the reaction: nicotinate beta-D-ribonucleotide + ATP + H+ = deamido-NAD+ + diphosphate.

Genes annotated directly (3):
- NMNAT1 (nicotinamide nucleotide adenylyltransferase 1): enables, IBA; IEA
- NMNAT2 (nicotinamide nucleotide adenylyltransferase 2): enables, IEA; IBA
- NMNAT3 (nicotinamide nucleotide adenylyltransferase 3): enables, IBA; IEA

Identifier: GO:0004515
Synonyms: ATP:nicotinate-nucleotide adenylyltransferase activity
Parent terms: is a adenylyltransferase activity
